Organism: Homo sapiens
Source: GeneSigDB
Tissue: Bone Marrow
Study organism: Human
Platform: affy_U133Plus2
Source paper: PMID 18337559, TableS11

Genes (86):
- CCDC152 (coiled-coil domain containing 152)
- NEIL3 (nei like DNA glycosylase 3)
- LDLRAD4 (low density lipoprotein receptor class A domain containing 4)
- TUBA1A (tubulin alpha 1a)
- B3GALNT1 (beta-1,3-N-acetylgalactosaminyltransferase 1 (Globoside blood group))
- ECHDC2 (enoyl-CoA hydratase domain containing 2)
- OSBPL10 (oxysterol binding protein like 10)
- ZNF600 (zinc finger protein 600)
- CDC25A (cell division cycle 25A)
- UNC93B2 (unc-93 homolog B2 (pseudogene))
- CEP55 (centrosomal protein 55)
- C5orf34 (chromosome 5 open reading frame 34)
- TP53 (tumor protein p53)
- MAN1C1 (mannosidase alpha class 1C member 1)
- S100A4 (S100 calcium binding protein A4)
- ARHGAP25 (Rho GTPase activating protein 25)
- WNT16 (Wnt family member 16)
- L3MBTL4 (L3MBTL histone methyl-lysine binding protein 4)
- APP (amyloid beta precursor protein)
- KIF2C (kinesin family member 2C)
- MKNK2 (MAPK interacting serine/threonine kinase 2)
- HFE (homeostatic iron regulator)
- CD302 (CD302 molecule)
- TRIM13 (tripartite motif containing 13)
- NOTCH1 (notch receptor 1)
- ANKRA2 (ankyrin repeat family A member 2)
- NCKAP1 (NCK associated protein 1)
- FRMD8 (FERM domain containing 8)
- CYB5D2 (cytochrome b5 domain containing 2)
- HIGD2A (HIG1 hypoxia inducible domain family member 2A)
- BTG2 (BTG anti-proliferation factor 2)
- TM7SF2 (transmembrane 7 superfamily member 2)
- CDCA7 (cell division cycle associated 7)
- RIF1 (replication timing regulatory factor 1)
- TNFRSF10B (TNF receptor superfamily member 10b)
- NEAT1 (nuclear paraspeckle assembly transcript 1)
- DLC1 (DLC1 Rho GTPase activating protein)
- SAT2 (spermidine/spermine N1-acetyltransferase family member 2)
- SLAMF7 (SLAM family member 7)
- BRCA1 (BRCA1 DNA repair associated)
- SIDT1 (SID1 transmembrane family member 1)
- STT3B (STT3 oligosaccharyltransferase complex catalytic subunit B)
- GAA (alpha glucosidase)
- DCUN1D4 (defective in cullin neddylation 1 domain containing 4)
- SPRED1 (sprouty related EVH1 domain containing 1)
- ALOX5 (arachidonate 5-lipoxygenase)
- PHLDB1 (pleckstrin homology like domain family B member 1)
- PYGL (glycogen phosphorylase L)
- HDLBP (high density lipoprotein binding protein)
- ANLN (anillin, actin binding protein)
- CDCA2 (cell division cycle associated 2)
- ENPP4 (ectonucleotide pyrophosphatase/phosphodiesterase 4)
- ABCB9 (ATP binding cassette subfamily B member 9)
- ZMAT3 (zinc finger matrin-type 3)
- SLC4A7 (solute carrier family 4 member 7)
- RTN2 (reticulon 2)
- DORIP1 (dopamine receptor interacting protein 1)
- ARAP1 (ArfGAP with RhoGAP domain, ankyrin repeat and PH domain 1)
- FXYD5 (FXYD domain containing ion transport regulator 5)
- C18orf54 (chromosome 18 open reading frame 54)
- COPG1 (coat protein complex I subunit gamma 1)
- IFIT5 (interferon induced protein with tetratricopeptide repeats 5)
- STAT3 (signal transducer and activator of transcription 3)
- NADSYN1 (NAD synthetase 1)
- FANCI (FA complementation group I)
- INTS7 (integrator complex subunit 7)
- KLHL24 (kelch like family member 24)
- MCC (MCC regulator of Wnt signaling pathway)
- AGRN (agrin)
- OPN3 (opsin 3)
- RAB1A (RAB1A, member RAS oncogene family)
- MACO1 (macoilin 1)
- FAM111B (FAM111 trypsin like peptidase B)
- SUV39H2 (SUV39H2 histone lysine methyltransferase)
- LAPTM4B (lysosomal protein transmembrane 4 beta)
- RIT1 (Ras like without CAAX 1)
- DEPDC1 (DEP domain containing 1)
- SGO2 (shugoshin 2)
- KCNS3 (potassium voltage-gated channel modifier subfamily S member 3)
- TRIM22 (tripartite motif containing 22)
- C11orf96 (chromosome 11 open reading frame 96)
- ERI1 (exoribonuclease 1)
- CCNE2 (cyclin E2)
- ASPM (assembly factor for spindle microtubules)
- MEIS1 (Meis homeobox 1)
- SESN1 (sestrin 1)

Signature: BoneMarrow_Xiong08_86genes
Table S1. SAM analyses results of 85 TP53 induced genes in high- and low- TP53 patients
